inositol-1,3,4,5-tetrakisphosphate 5-phosphatase activity
Canis lupus familiaris, Gene Ontology annotations

Catalysis of the reaction: 1D-myo-inositol 1,3,4,5-tetrakisphosphate + H2O = 1D-myo-inositol 1,3,4-trisphosphate + phosphate.

Identifier: GO:0052659
Synonyms: D-myo-inositol (1,3,4,5)-polyphosphate 5-phosphatase activity; Ins(1,3,4,5)P(4) 5-phosphatase activity; Ins(1,3,4,5)P4 5-phosphatase activity
Parent terms: is a inositol-polyphosphate 5-phosphatase activity; is a inositol tetrakisphosphate phosphatase activity
Aspect: molecular function
Evidence codes: EXP inferred from experiment; IEA electronic annotation

Genes annotated directly (1):
- INPP5A (inositol polyphosphate-5-phosphatase A): enables, EXP PMID:8198557; IEA
